Gene list: Abnormal lactate dehydrogenase activity
Species: Homo sapiens
Database: Enrichr library DisGeNET
Set type: genes associated with a disease
Resource: https://www.disgenet.org

Genes (21):
- B3GALNT2 (beta-1,3-N-acetylgalactosaminyltransferase 2)
- B4GAT1 (beta-1,4-glucuronyltransferase 1)
- CHEK2 (checkpoint kinase 2)
- COL4A1 (collagen type IV alpha 1 chain)
- CRPPA (CDP-L-ribitol pyrophosphorylase A)
- DAG1 (dystroglycan 1)
- FKRP (fukutin related protein)
- FKTN (fukutin)
- GATA1 (GATA binding protein 1)
- INPP5K (inositol polyphosphate-5-phosphatase K)
- LARGE1 (LARGE xylosyl- and glucuronyltransferase 1)
- MYC (MYC proto-oncogene, bHLH transcription factor)
- POMGNT1 (protein O-linked mannose N-acetylglucosaminyltransferase 1 (beta 1,2-))
- POMGNT2 (protein O-linked mannose N-acetylglucosaminyltransferase 2 (beta 1,4-))
- POMK (protein O-mannose kinase)
- POMT1 (protein O-mannosyltransferase 1)
- POMT2 (protein O-mannosyltransferase 2)
- RB1 (RB transcriptional corepressor 1)
- RXYLT1 (ribitol xylosyltransferase 1)
- SIL1 (SIL1 nucleotide exchange factor)
- TP53 (tumor protein p53)
